Organism: Sus scrofa
Source: Gene Ontology annotations
Aspect: molecular function
Evidence codes: IBA biological aspect of ancestor; IEA electronic annotation

Genes annotated directly (2):
- NSUN5 (NOP2/Sun RNA methyltransferase 5): enables, IBA; IEA
- NOP2 (NOP2 nucleolar protein): enables, IBA; IEA

Genes annotated directly: enables, IBA (4):
A0A5G2QJQ4 NSUN2 NSUN4 NSUN6

GO term: rRNA (cytosine-C5-)-methyltransferase activity
Catalysis of the transfer of a methyl group from S-adenosyl-L-methionine to cytosine to form 5-methylcytosine in small subunit ribosomal RNA.
Identifier: GO:0009383
Parent terms: is a C-methyltransferase activity; is a rRNA (cytosine) methyltransferase activity
